GO term: peptide antigen stabilization
Species: Mus musculus
Database: Gene Ontology annotations
Description: Any process involved in maintaining the structure and integrity of a peptide antigen and preventing it from being degraded.
Identifier: GO:0050823
Parent terms: is a peptide stabilization; part of antigen processing and presentation of peptide antigen
Aspect: biological process
Evidence codes: IMP mutant phenotype

Genes annotated directly (1):
- Tapbp (TAP binding protein): involved in, IMP PMID:12594855
